Organism: Homo sapiens
Source: Harmonizome dataset COSMIC Cell Line Gene Mutation Profiles
Set type: cell line
Association: gene-cell line associations by mutation of gene in cell line
Measurement: gene mutation by data aggregation

Genes (236):
OR52K2, SRGAP2, ATP4A, HP, SLC5A10, UMODL1, IRS2, RHBG, PEX1, ZMYM5, CDH18, KRTAP5-2, PGBD5, PRDM9, PNP, ZNRF4, PTPRF, DLG5, PLCXD3, KDM1B, PWWP2B, CACNA1E, PRAMEF11, CNOT12, TRAF1,
IFT46, ABHD12B, PTEN, RFX2, ZNF16, GUCA1A, MUC6, TRIM3, ZNF337, TMEM205, KCNH8, MUC4, GAB1, FAT2, GRXCR2, ZNF407, GOLGA6L10, CIRBP, DAAM2, FGF9, SETD2, CASR, TSC2, ASGR1, ALMS1,
MEMO1, BMPR1B, KIRREL3, ACSBG2, MCC, TRIM64C, WNK2, MYO7A, ITIH6, SLC25A45, KRAS, ABLIM3, UNC13A, SLC44A4, TLN2, NLRC3, PKM, GDI1, TNNT3, ACCS, SYDE2, VWA8, SSB, IRX5, CDKN2A,
ADGRE5, WWOX, MLH1, FAT4, CASZ1, ATP11C, SETX, FAM25C, CLCN3, RPS12P22, TMEM131, ASXL2, FLG, DDX55, RMI1, CCNL2, TPCN2, PRKAR2B, CNIH2, MEGF10, MTBP, KANSL1, ZNF76, OTOG, ITPR1,
LARP4, NEB, HS3ST1, ARID1A, OR9G1, PARP8, RUSC2, PRAMEF1, TRIM71, TTN, OAZ3, NAPSB, GARIN4, INTS1, G2E3, ZFP42, RCBTB1, ZNF180, SPOPL, OR10Z1, ETV6, CASP8, FAM193A, CAPN7, SLC38A7,
PSG11, ASTN1, PBXIP1, WDFY3, MYO18B, BIRC6, CLGN, FRMD7, FBXO34, AKR1B1, CNTROB, DUSP16, ID3, TSPAN10, ALK, OR1E2, NHS, PELP1, TTLL5, TMEM174, GRM1, MUC17, ZNF878, LINC02912, REST,
MUC2, CAPN6, AKAP9, RSPO2, TRPM7, EPPK1, TP53, ZNF335, GLRX, FOXI2, ZNF707, DCHS1, SLC37A2, NEIL1, HLA-DRA, NMB, GRXCR1, HEATR5A, HTR5A, TP53BP2, MSH5, OR2V2, MGAT5, FRG2C, ZNF202,
COL6A1, PPM1J, NFIC, PTPRC, PTCH1, PLEC, PSMA6, NWD1, SIPA1L2, MCM2, NYNRIN, YTHDC1, TUBGCP6, OR2T11, PCDH11X, NRXN2, INSYN2A, SETDB1, PI4KB, KLHL1, PKD1, ADAM22, PIK3R1, ETV7, GSE1,
FMNL2, CCDC144A, ZDHHC4, IMMP2L, OBSCN, OR1L6, MCF2L2, HTR7, ZNF638, GATD1, PTPRA, TACC2, CHD8, GALNT10, OR8S1, FRAS1, TCN1, HRNR, LRP1, MRPL48, SDCBP2, RARS2, HLA-B, KIAA1671, ZZEF1,
ERC2, CELSR1, TGM1, OLFML1, DEUP1, EDC3, POM121, RICTOR, LRP2, TFE3, GPRIN3

Gene list: OV-56
cell line derived from ovary (Cancer Cell Line Encyclopedia)
